DBF4
Homo sapiens, miEAA, NPInter mature

microRNAs (8):
hsa-miR-190a-5p, hsa-miR-3666, hsa-miR-19b-1-5p, hsa-miR-219a-5p, hsa-miR-551a, hsa-miR-190b-5p, hsa-miR-551b-5p, hsa-miR-542-3p
